Nr0b1 (nuclear receptor subfamily 0, group B, member 1)
Mus musculus, TransmiR v3, ChIP-seq

Level 1: binding at a predicted promoter (22):
- mmu-mir-8120
- mmu-mir-6236
- mmu-mir-3967
- mmu-mir-12201
- mmu-mir-7002
- mmu-mir-688
- mmu-mir-101c
- mmu-mir-7118
- mmu-mir-7082
- mmu-mir-6998
- mmu-mir-7003
- mmu-mir-3535
- mmu-mir-1231
- mmu-mir-6927
- mmu-mir-1195
- mmu-mir-5098
- mmu-mir-7005
- mmu-mir-1936
- mmu-mir-339
- mmu-mir-3097
- mmu-mir-135b
- mmu-mir-6926

Level 2: binding at a promoter supported by high-throughput data (22):
mmu-mir-1967, mmu-mir-290a, mmu-mir-291a, mmu-mir-291b, mmu-mir-292a, mmu-mir-293, mmu-mir-294, mmu-mir-295, mmu-mir-302a, mmu-mir-302b, mmu-mir-302c, mmu-mir-302d, mmu-mir-3062, mmu-mir-3084-2, mmu-mir-30c-1, mmu-mir-30e, mmu-mir-367, mmu-mir-664, mmu-mir-6930, mmu-mir-6967-1, mmu-mir-7068, mmu-mir-7219
